Natural killer cell, Nasal polyp
Homo sapiens, CellMarker 2.0

Cell Ontology: CL:0000623
Papers: Mechanisms and biomarkers of inflammatory endotypes in chronic rhinosinusitis without nasal polyps. The Journal of allergy and clinical immunology 2020 (PMID 33326802)
Tissue: Nasal polyp
Condition: normal

Marker genes (7):
- CD160 (CD160 molecule): experiment (PMID 33326802)
- CD96 (CD96 molecule): experiment (PMID 33326802)
- GZMA (granzyme A): experiment (PMID 33326802)
- GZMB (granzyme B): experiment (PMID 33326802)
- GZMH (granzyme H): experiment (PMID 33326802)
- NCR3 (natural cytotoxicity triggering receptor 3): experiment (PMID 33326802)
- ZNF683 (zinc finger protein 683): experiment (PMID 33326802)
